mitophagy by internal vacuole formation
Rattus norvegicus, Gene Ontology annotations

The process in which cells degrade mitochondria by inducing a vacuole-like structure which directly engulfs and degrades the unhealthy mitochondria by accumulating lysosomes.

Identifier: GO:0035695
Parent terms: is a autophagy of mitochondrion
Aspect: biological process
Evidence codes: IBA biological aspect of ancestor; ISO sequence orthology

Genes annotated directly (1):
- Spata18 (spermatogenesis associated 18): involved in, IBA; ISO
